GOCC_NUCLEAR_REPLICATION_FORK
Homo sapiens, MSigDB 2026.2.Hs, GO cellular component

nuclear replication fork

Exact source: GO:0043596

Members (44):
- BAZ1B (bromodomain adjacent to zinc finger domain 1B)
- BCAS2 (BCAS2 pre-mRNA processing factor)
- CARM1 (coactivator associated arginine methyltransferase 1)
- CDC5L (cell division cycle 5 like)
- EME1 (essential meiotic structure-specific endonuclease 1)
- EME2 (essential meiotic structure-specific endonuclease subunit 2)
- ERCC5 (ERCC excision repair 5, endonuclease)
- ETAA1 (ETAA1 activator of ATR kinase)
- HELB (DNA helicase B)
- HLTF (helicase like transcription factor)
- MCM10 (minichromosome maintenance 10 replication initiation factor)
- MCM3 (minichromosome maintenance complex component 3)
- MMS22L (MMS22 like, DNA repair protein)
- MUS81 (MUS81 structure-specific endonuclease subunit)
- PARP1 (poly(ADP-ribose) polymerase 1)
- PCNA (proliferating cell nuclear antigen)
- PLRG1 (pleiotropic regulator 1)
- POLA1 (DNA polymerase alpha 1, catalytic subunit)
- POLA2 (DNA polymerase alpha 2, accessory subunit)
- POLD1 (DNA polymerase delta 1, catalytic subunit)
- POLD2 (DNA polymerase delta 2, accessory subunit)
- POLD3 (DNA polymerase delta 3, accessory subunit)
- POLD4 (DNA polymerase delta 4, accessory subunit)
- PRIM1 (DNA primase subunit 1)
- PRIM2 (DNA primase subunit 2)
- PRPF19 (pre-mRNA processing factor 19)
- RAD51C (RAD51 paralog C)
- REV1 (REV1 DNA directed polymerase)
- RPA1 (replication protein A1)
- RPA2 (replication protein A2)
- RPA3 (replication protein A3)
- RPA4 (replication protein A4)
- SMARCA5 (SNF2 related chromatin remodeling ATPase 5)
- SMARCAD1 (SNF2 related chromatin remodeling ATPase with DExD box 1)
- SMARCAL1 (SNF2 related chromatin remodeling annealing helicase 1)
- TIMELESS (timeless circadian regulator)
- TIPIN (TIMELESS interacting protein)
- TONSL (tonsoku like, DNA repair protein)
- TREX1 (three prime repair exonuclease 1)
- WDHD1 (WD repeat and HMG-box DNA binding protein 1)
- XPA (XPA, DNA damage recognition and repair factor)
- XRCC3 (X-ray repair cross complementing 3)
- ZMIZ2 (zinc finger MIZ-type containing 2)
- ZRANB3 (zinc finger RANBP2-type containing 3)
